Organism: Bos taurus
Source: Gene Ontology annotations
Aspect: biological process
Evidence codes: IBA biological aspect of ancestor; IEA electronic annotation

Genes annotated directly (2):
- TET3 (tet methylcytosine dioxygenase 3): involved in, IEA
- STPG4 (sperm-tail PG-rich repeat containing 4): involved in, IBA; IEA

GO term: epigenetic programing of male pronucleus
The global programming of epigenetic modifications in the male pronucleus of the newly fertilized zygote. The most major change in the paternal genome is DNA demethylation, which takes place before the first cell division.
Identifier: GO:0044727
Synonyms: epigenetic reprograming of male pronucleus; epigenetic reprograming of paternal genome in zygote
Parent terms: is a epigenetic programming in the zygotic pronuclei
